Gpc6
Mus musculus, miEAA, miRTarBase mature

microRNAs (5):
- mmu-miR-344d-3p
- mmu-miR-344e-3p
- mmu-miR-369-3p
- mmu-miR-374b-5p
- mmu-miR-410-3p
